GATA2 (GATA binding protein 2)
Homo sapiens, ChEA3 tissue library, all tissues

Content: genes co-expressed with the factor in samples of this tissue

Co-expressed genes (300):
NFE2 LYL1 SLC39A3 P2RX1 MACROH2A1 GP1BB CYTL1 CD34 CBFA2T3 ZFP36L2 GNA15 PRSS57 ITGA2B TALDO1 LMO2 UNC13D TSPAN32 GFI1B HOXA10 EGFL7 HHEX SERPINB1 AR SLC25A6 WRNIP1
CAT FAM117A EMID1 MYB STAT5A SPON2 SP6 COMT KLK2 SPN CPXM1 FERMT3 MINPP1 STING1 ARHGAP6 ICAM4 ST8SIA6 GATA1 C3orf80 MPP1 TAL1 ARMH1 KRT18P41 KCNH2 PIM1
OGFOD2 RNF220 MFNG TBX3 SUMO3 NT5M ERG SRSF9 ABCC4 CHST13 KLF1 ICAM2 VARS1 AVP HOXB13 MEN1 RIPOR3 SLC6A2 ZFAND2B MYC DBH ANP32B AC010970.2 CPA3 CIZ1
DPP7 FAM30B ME3 DIPK1B B3GNT8 RASSF1 MAN2A2 SART1 YDJC TFR2 NUMA1 INKA1 PIEZO1 RP11-573D15.1 MAZ PCNX3 FLI1 PTBP1 ANKRD27 SERPINB6 NKX3-1 CALHM6 PRRC2A IL9R RALY
GCSAML ARL6IP4 PRSS21 RPL29 DDX28 DDX54 RET MAF1 LYSMD2 DOK4 SLC40A1 SCARF1 AK2 RNF130 TTLL12 RPS2 TAGLN2 IDH2 SLC10A3 FOXA1 RNPS1 ZBTB45 CARD9 MARK2 MRGPRX1
AKAP8L MAP3K11 ESYT1 TGFBRAP1 CTBP2P6 FAM178B HOXA9 NMNAT3 RCC1 REPIN1 UBAC1 PRAME COMMD7 MBOAT7 PSTPIP2 SYNGR2 NPR3 ACACA CALR ATP2C1 FARSA XAGE3 FES VPS51 TACC3
SIGLEC6 MED12 HSD17B8 CCDC61 RHEX OPRL1 FASN MPL RP11-420K14.2 ETS2 POLD1 UROD HOXB2 SLC37A1 HAND2 IQGAP2 CPT1A RAB37 FAM53A PPAN ZBTB16 ARHGDIB YIF1B SIRPAP1 TMEM102
AUP1 CTNNBL1 BCKDK GSE1 CYB561 MRPL4 EIF4G1 HYAL3 NDUFV1 HIC2 SRSF2 TRIM65 ERVFRD-1 FAM30C AMD1 PTGS1 ORAI1 RPL12 SVOPL NENF EEF2 CNOT3 ULK3 ORAI3 FOLH1
MDH2 TUFM GMPR AC005943.2 LSM7 KEL MRPL16 BTK EIF2AK1 HBBP1 ACSS1 HMG20B CD244 DUT NAPRT TOMM40 STAG3L1 CPLANE2 NAA80 RPS6 MRPS2 PHOX2A CH507-9B2.2 PRKCSH CORO1B
TCEA2 GJD3 PRPF8 DUS3L CTD-3092A11.1 ATAD3A FAM234A ADAMTS14 RAVER1 TDRD1 COL5A3 LAMTOR1 BCOR RGL2 C1QBP IRAK1 ZNF511 OR2T32P PNRC1 MYCT1 ACP3 XKR3 ISYNA1 TRGV9 GCN1
TRMT2A PYCR2 CCS NUP214 LRRC41 PRAC1 SDHAF1 ST3GAL4 NOC2L CH507-9B2.5 NPW RPS2P5 TRPC2 SRM PPM1F RBM42 LRRIQ4 PIGS PRMT1 RPS3 CNST RP11-495P10.9 CLUH SF3A2 TRMT1
LDB1 CCDC85B VAMP8 MPG TMUB1 HOXA6 LAGE3 EIF4H TRIM28 NCF4 MUS81 ANGPT1 ACCS NRIP1 AGRP GTF3A FMC1-LUC7L2 IRF2BP1 NKX2-3 SND1 TMEM129 DLX3 CNRIP1 RP11-420K14.3 MRPL38
